Organism: Mus musculus
Source: miEAA, NPInter mature

microRNAs (17):
- mmu-miR-33-3p
- mmu-miR-3099-3p
- mmu-miR-409-3p
- mmu-miR-686
- mmu-miR-465c-3p
- mmu-miR-1192
- mmu-miR-465b-3p
- mmu-miR-465a-3p
- mmu-miR-350-3p
- mmu-miR-27b-3p
- mmu-miR-495-3p
- mmu-miR-683
- mmu-miR-199a-3p
- mmu-miR-199b-3p
- mmu-miR-421-3p
- mmu-miR-466l-3p
- mmu-miR-468-3p

microRNA set: Ncoa3
